GO term: porphyrin-containing compound metabolic process
Species: Saccharomyces cerevisiae S288C
Database: Gene Ontology annotations
Description: The chemical reactions and pathways involving any member of a large group of derivatives or analogs of porphyrin. Porphyrins consists of a ring of four pyrrole nuclei linked each to the next at their alpha positions through a methine group.
Identifier: GO:0006778
Parent terms: is a tetrapyrrole metabolic process
Child terms with annotated genes: porphyrin-containing compound biosynthetic process (16); porphyrin-containing compound catabolic process (1); heme metabolic process (17); uroporphyrinogen III metabolic process (1)
Aspect: biological process
Evidence codes: IEA electronic annotation

Genes annotated directly (1):
- HEM12 (uroporphyrinogen decarboxylase HEM12): involved in, IEA

Further genes annotated to more specific terms (16):
- AAC1 (ADP/ATP carrier protein AAC1)
- COX10 (protoheme IX farnesyltransferase)
- COX15 (Cox15p)
- HEM1 (5-aminolevulinate synthase)
- HEM13 (coproporphyrinogen oxidase)
- HEM14 (oxygen-dependent protoporphyrinogen oxidase)
- HEM15 (ferrochelatase HEM15)
- HEM2 (porphobilinogen synthase HEM2)
- HEM25 (Hem25p)
- HEM3 (hydroxymethylbilane synthase)
- HEM4 (uroporphyrinogen-III synthase HEM4)
- HMX1 (Hmx1p)
- MET1 (uroporphyrinogen-III C-methyltransferase)
- MET8 (bifunctional precorrin-2 dehydrogenase/sirohydrochlorin ferrochelatase MET8)
- YAH1 (adrenodoxin)
- YMC1 (organic acid transporter)
